Ellis-Van Creveld syndrome
Danio rerio, Alliance of Genome Resources disease annotations

A syndrome characterized by short limbs, short ribs, postaxial polydactyly, dysplastic nails and teeth, and in many patients congenital cardiac defects that has material basis in homozygous or compound heterozygous mutation in either the EVC or EVC2 gene on chromosome 4p16.2.

Identifier: DOID:12714
Synonyms: Chondroectodermal Dysplasia; chondroectodermal dysplasias; Ellis-Van Creveld dysplasia; EVC; mesoectodermal dysplasia; mesoectodermal dysplasias
Parent terms: is a autosomal recessive disease; is a ectodermal dysplasia; is a osteochondrodysplasia
Child terms with annotated genes: asphyxiating thoracic dystrophy 1 (1)
Evidence codes: IEA electronic annotation

Associated genes (1):
- wdr35 (WD repeat domain 35): implicated via orthology, IEA based on WDR35 (Hsa)

Further genes annotated to more specific terms (1):
ift140
